HLA-A02/AFP complex (HLA-A02/AFP)
Therapeutic Target Database, clinical trial target

Synonyms: HLA-A2/AFP complex

Drugs by highest clinical status
Phase 1: Autologous ET1402L1-CART cells (car-t-cell-therapy)
